Organism: Rattus norvegicus
Source: Rat Genome Database disease ontology annotations
Evidence codes: ISO sequence orthology

Genes annotated directly (1):
- Impdh1 (inosine monophosphate dehydrogenase 1): ISO from CTD; ISO from OMIM; ISO from ClinVar PMID:11875050

Disease: retinitis pigmentosa 10
A retinitis pigmentosa that has material basis in mutation in the IMPDH1 gene on chromosome 7q32.
Identifier: DOID:0110388
Synonyms: RP10
Parent terms: is a autosomal dominant disease; is a retinitis pigmentosa
